microRNA set: FURIN
Species: Homo sapiens
Database: miEAA, miRTarBase mature

microRNAs (70):
- hsa-miR-103a-3p
- hsa-miR-107
- hsa-miR-1233-5p
- hsa-miR-1273h-5p
- hsa-miR-1285-3p
- hsa-miR-140-3p
- hsa-miR-148a-3p
- hsa-miR-148b-3p
- hsa-miR-149-3p
- hsa-miR-152-3p
- hsa-miR-15a-5p
- hsa-miR-15b-5p
- hsa-miR-16-5p
- hsa-miR-195-5p
- hsa-miR-24-3p
- hsa-miR-302c-3p
- hsa-miR-30b-3p
- hsa-miR-3153
- hsa-miR-3187-5p
- hsa-miR-328-5p
- hsa-miR-331-3p
- hsa-miR-3689a-3p
- hsa-miR-3689b-3p
- hsa-miR-3689c
- hsa-miR-424-5p
- hsa-miR-4253
- hsa-miR-4286
- hsa-miR-4292
- hsa-miR-4505
- hsa-miR-4640-5p
- hsa-miR-4697-3p
- hsa-miR-4726-5p
- hsa-miR-4728-5p
- hsa-miR-4738-5p
- hsa-miR-4779
- hsa-miR-484
- hsa-miR-497-5p
- hsa-miR-5189-5p
- hsa-miR-520f-3p
- hsa-miR-5787
- hsa-miR-6076
- hsa-miR-6089
- hsa-miR-612
- hsa-miR-615-3p
- hsa-miR-6508-3p
- hsa-miR-6721-5p
- hsa-miR-6731-5p
- hsa-miR-6733-5p
- hsa-miR-6739-5p
- hsa-miR-6756-5p
- hsa-miR-6758-5p
- hsa-miR-6766-5p
- hsa-miR-6778-5p
- hsa-miR-6779-5p
- hsa-miR-6780a-5p
- hsa-miR-6783-5p
- hsa-miR-6785-5p
- hsa-miR-6791-5p
- hsa-miR-6797-3p
- hsa-miR-6799-5p
- hsa-miR-6805-5p
- hsa-miR-6838-5p
- hsa-miR-6856-5p
- hsa-miR-6860
- hsa-miR-6862-5p
- hsa-miR-6883-5p
- hsa-miR-6885-5p
- hsa-miR-7106-5p
- hsa-miR-8085
- hsa-miR-939-3p
